Organism: Danio rerio
Source: Gene Ontology annotations
Aspect: cellular component
Evidence codes: IBA biological aspect of ancestor

Genes annotated directly (1):
- apoc2 (apolipoprotein C2): part of, IBA

GO term: spherical high-density lipoprotein particle
A mature high-density lipoprotein (HDL) particle, converted from discoidal HDL particles following the esterification of cholesterol in the particle by phosphatidylcholine-sterol O-acyltransferase (lecithin cholesterol acyltransferase; LCAT).
Identifier: GO:0034366
Synonyms: mature HDL; mature high-density lipoprotein particle; spherical HDL
Parent terms: is a high-density lipoprotein particle
